superficial stratum of r8BM
Mus musculus, Enrichr library Allen Brain Atlas

Set type: genes expressed above or below the brain average in a brain structure
Resource: http://www.brain-map.org/

Up-regulated or higher (301):
MMP23B, Kcng1, Decr1, Ostn, Adam19, Lipm, Pkhd1l1, Rftn2, Tnfsf18, Aoc3, Ccna1, Gabrg1, Dcst1, Lcn10, Col4a3, Gabra6, Muc20, Purg, Nt5c1b, Atp1b4, Iqck, Prodh2, ZNF267, Hdac10, Spmap2l,
Magee2, Rpl7l1, Ly75, Emp3, Itgae, Eri1, Gpat2, Ssbp1, Fmn1, Zfp503, Nr1h4, Apcs, Rnf138, ZNF408, Erp27, Tdrd1, Uxt, Trpm1, Samd3, Mcm6, Col9a1, Hspa13, C20ORF195, Hsd17b2, Pgm1,
Vps13c, Dpt, Tmem54, Patl2, Sycp3, CSHL1, Tmc6, Rcl1, Tmem204, Pmel, Tada2a, Tbx6, Gngt1, Dpysl4, Parp16, Crebzf, Pex7, Tut4, Pkd2l2, Col8a2, Tbpl2, Btn1a1, Avpr1a, Neu2, Krtap15-1,
Fam170a, Gpr82, Samd11, Apoa1, Krt4, Dkk4, Or51e1, Slc22a13, Iqcj, Saxo1, Zfp488, Impa2, Pkdrej, Setbp1, Mixl1, Serp1, Gal, Kcne3, Nmu, Lpcat2, KIAA0391, Pla2g4f, Or4b1, Alas2, Crabp2,
REG1B, Stbd1, Ccdc34, Marchf1, Myl12b, Tcfl5, Traf4, Lefty2, Il1r2, Gbe1, Grin3b, ZNF362, Igf1, Prkd3, Efcab5, Parvb, Cnot6, Gpr88, Baz2b, Ankmy1, Prss35, Gpr139, Mafk, Elf4, Bnipl,
Ugt2b5, Il17rc, Shh, Ephx3, Nfe2l2, Rbm39, Gfer, Pax7, Rassf2, Zfp518a, Ocm, Nlrp9b, Mpz, Ano2, Hephl1, Plac8, Lrfn3, Sytl4, Rbm4b, Icam1, Plcb2, Sox17, Crisp2, Gbx2, Adam29,
Pbx1, Tnni3, Or51f2, Inhbc, Bbs10, Rttn, Opn4, ZNF208, Pou4f1, Cnih3, Pter, Alpk1, Arhgap42, Ptpmt1, Irf7, Agr2, Aqp5, Adamts13, Rpl27, Chst3, Birc3, Ddx11, Ryr3, ZNF567, Myot,
C9ORF50, Cav1, Crip1, Kcnj8, Ripor3, Lca5l, Serpina11, Lin54, Pard6g, Zbtb10, Gjd2, Mpzl3, Col24a1, Cd84, Zfyve26, Gba1, S100a10, Abtb2, Dnajb7, Taf1d, Pfas, Trpv1, Emp1, Lrrc10b, Loxl2,
Mtr, Cradd, Irak1bp1, Cd300ld, Zic5, Casp8ap2, Crh, Cop1, Or2c1, Cpsf4l, Prdm6, Zkscan17, Shisal1, Cfi, Cd79b, Tmem220, Txnrd2, Gphb5, Fam124b, Bub1, Frs3, Mapk12, Lox, Pcsk4, Klkb1,
A1bg, Wdr72, Engase, Adamts6, Txndc8, Sema5b, Gata5, Ephb4, Gpx7, Ctrl, Lat, Tmc1, Heatr5a, Asb15, Slc18a1, Parp10, Arhgap28, Aipl1, Rad9b, Mtrf1l, Slc29a2, Ly6g5c, Wbp2nl, Rims4, Gcc1,
Reg3g, Troap, Cd274, Msr1, Mybpc2, Frem2, Lyg2, Alox12, Pnlip, Or2v2, Nkg7, Kcnj12, Srms, Lyplal1, Cnga4, Pcolce, Adam30, Lad1, Gcnt3, Frmd4b, Magt1, SAA2-SAA4, Ovca2, Cyp1a1, Pou4f3,
Col22a1, Or2t6, Dusp2, C4ORF17, Adamts10, Pou2f3, C1ORF74, Brca1, Slc2a5, Aif1, Tent5d, Cpa6, Ncoa4, TTC30A, Ift54, C2ORF61, Dcstamp, Abcg2, Lcn9, Ttc24, Pkd1l1, Gfra3, Mmp3, C9ORF43, Nudcd2,
Gldn

Down-regulated or lower (300):
Slc7a4, Hus1b, Cd2ap, Smtnl1, Pspc1, Gpr162, Tm2d3, Spag7, Hspa5, Snapc3, Lmcd1, Chd4, Mrpl43, Bcan, Atcay, Phf10, Def8, Hpse2, Tbc1d20, Dnai4, Tmem214, C12ORF55, Gjd3, Vash2, Gak,
Serinc5, Aspscr1, Lzts2, Gtpbp6, Samsn1, Ncam2, Ywhae, Cdk10, Klhl17, Dop1b, Psmg1, U2af2, Atp1b2, Usp47, Mst1, Taf4, Arf1, Klhdc3, Arcn1, Kat8, Cox7a2, Lin37, Ifnar1, Ero1a, Ndufb9,
Rela, Elovl4, Gdap1l1, Atp5pd, Itgam, Snap25, Rangap1, Cga, Tmx2, Gabbr2, Rnf145, Kcnc2, ZNF416, Slain1, Mrpl30, Atat1, Pcp4, Tmem59l, Xpo6, Map3k9, Creb3l2, Kdelr1, Syngr2, Txnl4a, Ubl3,
Smap2, Serpinb8, Hoxd9, Pik3r2, Lrrc46, Atp6ap1, Eya3, Ppif, Sec61a2, Slc37a3, Cul1, Tdrkh, P3h4, Cacna1d, Fkbp4, Ccdc7a, Ncdn, Ntan1, Fbh1, Flvcr2, Zfp385a, Tigd3, Col13a1, Gsg1, Ubl7,
Kif22, Leprotl1, Rab3a, Pou3f2, Tnpo3, Reep5, Prdm16, Sprr3, Tef, Rrs1, Dnmt1, Rasgrf1, Zfp426, Rpl13, Pcdh1, Ndfip1, Marchf7, Clip2, Ppp1r26, Cdx1, Necap1, Gdi1, Pus10, Rasgrf2, Gpbp1,
Rcsd1, Atp6v0a2, Ubqln1, Actc1, Napb, Ostm1, Sem1, Uhmk1, Bcl9, Mus81, Bicdl2, Azi2, Dus3l, Rexo1, Psmd14, Pramel13, Dnaaf11, Slc27a1, Trp53i11, Eif2b5, Git2, Slc29a3, Tmem234, Matr3, C11ORF30,
Dtnb, Gsk3b, Itgb6, Eed, Eif2ak2, Atad3a, Hexd, Trappc5, Klf3, Nudt15, Eif2b1, Snx3, Paf1, Srfbp1, Fcho1, Igfbp7, Ehhadh, Glyctk, Cyp11a1, Pigs, Tspyl4, Trpm7, Clic1, Sorl1, Ube2j1,
Hsf5, Fbxo21, Cbfa2t2, Nap1l5, Cdnf, Bbc3, Nphp3, Bptf, Armc9, Pabir1, Nfkbiz, Slc39a4, HMP19, FUT10, Itm2a, Gde1, Srpk1, Set, Mon1b, Naxd, Banp, Vldlr, Wasf2, Rbm17, Prdm11,
Rnf38, Rplp0, Xpo5, Glul, Amz2, Zmiz1, Gabra1, Pdha1, Mtmr4, Zfp239, Ccdc91, Calr, Mdh1, Get3, Itgb7, Uchl3, Tmed10, Capns1, Snapc4, Aco2, Stk16, Ormdl3, Pdzrn4, Trappc6a, Fkbp15,
Chd1l, Hspb7, Dctn6, Slc16a13, Cryz, N4bp3, Ribc2, Flot1, Atl3, Frmd8, Osbpl2, Dner, Ca8, Cnr2, Tifab, Mrto4, Ppp1r18, Rnf5, Med30, Aars1, Raly, Pdzd2, Abhd13, Bcl6, Copb1,
Spsb3, Tmem138, Pacsin1, Lamb1, Prpf19, C19ORF70, Pafah1b1, Zscan22, Tmem165, Qrfpr, Whamm, Cnpy3, Ndufa5, Exoc3, Ppp6r3, Mrpl48, Plekhf2, Txndc9, Tmie, Ppa2, Rpl7, Ccnl2, Atp6v1b2, Cavin3, Rpf2,
Itfg1, Ank3, Mrpl51, Cacna2d3, Psap, Mlph, Kcnq1, Usf1, F13b, Tia1, Kcnn4, Scg5, Sec13, Cdc27, Kcnip4, Brwd1, Nop14, Osbp2, Lancl1, Olig2, Ak1, Chga, Mapk8ip2, Fgf17, Rad51
